Gene list: temperament
Species: Homo sapiens
Database: Harmonizome dataset GeneRIF Biological Term Annotations
Set type: biological term
Association: gene-biological term associations from literature-supported statements describing functions of genes
Measurement: association by literature curation

Genes (25):
EGF, NSD1, S100B, BDNF, NOS3, SLC6A4, NCAM1, POMC, HTR1A, NOS1, GSK3B, HTR2A, TACR1, CYP2D6, TPH1, DRD3, DRD5, DRD4, TFAP2B, OXTR, ANKK1, PER3, DRD2, OXT, SLC6A3
